Gene list: TG(14:1(9Z)/22:4(7Z,10Z,13Z,16Z)/22:2(13Z,16Z))
Species: Homo sapiens
Database: Harmonizome dataset HMDB Metabolites of Enzymes
Link: http://www.hmdb.ca/metabolites/HMDB48220
Set type: metabolite
Association: protein-metabolite associations by manual literature curation
Measurement: association by literature curation

Genes (34):
- APOA1 (apolipoprotein A1)
- APOA4 (apolipoprotein A4)
- APOA5 (apolipoprotein A5)
- APOB (apolipoprotein B)
- APOC3 (apolipoprotein C3)
- APOE (apolipoprotein E)
- CD36 (CD36 molecule (CD36 blood group))
- CEL (carboxyl ester lipase)
- CES1 (carboxylesterase 1)
- CETP (cholesteryl ester transfer protein)
- CPT1A (carnitine palmitoyltransferase 1A)
- CPT1B (carnitine palmitoyltransferase 1B)
- CPT2 (carnitine palmitoyltransferase 2)
- DGAT1 (diacylglycerol O-acyltransferase 1)
- DGAT2 (diacylglycerol O-acyltransferase 2)
- LIPA (lipase A, lysosomal acid type)
- LIPC (lipase C, hepatic type)
- LIPE (lipase E, hormone sensitive type)
- LIPF (lipase F, gastric type)
- LIPG (lipase G, endothelial type)
- LPL (lipoprotein lipase)
- MGLL (monoglyceride lipase)
- MOGAT1 (monoacylglycerol O-acyltransferase 1)
- MOGAT2 (monoacylglycerol O-acyltransferase 2)
- MOGAT3 (monoacylglycerol O-acyltransferase 3)
- MTTP (microsomal triglyceride transfer protein)
- P4HB (prolyl 4-hydroxylase subunit beta)
- PLB1 (phospholipase B1)
- PNLIP (pancreatic lipase)
- PNLIPRP1 (pancreatic lipase related protein 1)
- PNLIPRP2 (pancreatic lipase related protein 2 (gene/pseudogene))
- PNPLA3 (patatin like domain 3, 1-acylglycerol-3-phosphate O-acyltransferase)
- PNPLA4 (patatin like domain 4, phospholipase and triacylglycerol lipase)
- SLC27A1 (solute carrier family 27 member 1)
